positive regulation of DNA-templated transcription, elongation
Schizosaccharomyces pombe, Gene Ontology annotations

Any process that activates or increases the frequency, rate or extent of transcription elongation, the extension of an RNA molecule after transcription initiation and promoter clearance by the addition of ribonucleotides catalyzed by a DNA-dependent RNA polymerase.

Identifier: GO:0032786
Synonyms: positive regulation of DNA-dependent transcription, elongation; positive regulation of transcription elongation, DNA-dependent
Parent terms: is a regulation of DNA-templated transcription elongation; is a positive regulation of DNA-templated transcription
Regulates: positively regulates DNA-templated transcription elongation
Child terms with annotated genes: positive regulation of transcription elongation by RNA polymerase II (13)
Aspect: biological process
Evidence codes: IBA biological aspect of ancestor; IEA electronic annotation

Genes annotated directly (3):
- lsc1 (Lsk1 associated cyclin): involved in, IBA
- lsg1 (Lsk1 complex gamma subunit lsg1): involved in, IEA
- pch1 (P-TEFB-associated cyclin T Pch1): involved in, IBA

Further genes annotated to more specific terms (12):
- ccr4 (CCR4-Not complex subunit Ccr4)
- mot2 (CCR4-Not complex subunit Mot2)
- caf1 (CCR4-NOT core DEDD family RNase subunit Caf1)
- rcd1 (CCR4-NOT complex subunit Rcd1)
- not2 (CCR4-Not complex subunit Not2)
- mcs6 (transcription factor TFIIH associated cyclin-dependent protein kinase Mcs6)
- cdc73 (Cdc73 family RNA polymerase II accessory factor)
- cdk9 (P-TEFb-associated cyclin-dependent protein kinase Cdk9)
- tfg1 (transcription factor TFIIF complex alpha subunit Tfg1)
- not3 (CCR4-Not complex subunit Not3/5)
- not1 (CCR4-Not complex subunit Not1)
- lsk1 (P-TEFb-associated cyclin-dependent protein kinase Lsk1)
